Organism: Mus musculus (genes given as human orthologs)
Source: Harmonizome dataset MPO Gene-Phenotype Associations
Set type: phenotype
Association: gene-phenotype associations from phenotyping studies of knockout mice
Measurement: association by various assays depending on phenotype

Genes (22):
- CLDN5 (claudin 5)
- ABCB1 (ATP binding cassette subfamily B member 1)
- NOS3 (nitric oxide synthase 3)
- AQP4 (aquaporin 4)
- APOE (apolipoprotein E)
- MMP9 (matrix metallopeptidase 9)
- TNFRSF21 (TNF receptor superfamily member 21)
- ABCC4 (ATP binding cassette subfamily C member 4 (PEL blood group))
- NOS1 (nitric oxide synthase 1)
- HRH3 (histamine receptor H3)
- PDGFB (platelet derived growth factor subunit B)
- ADGRA2 (adhesion G protein-coupled receptor A2)
- TNFRSF19 (TNF receptor superfamily member 19)
- VWF (von Willebrand factor)
- RAMP2 (receptor activity modifying protein 2)
- AGT (angiotensinogen)
- NR3C1 (nuclear receptor subfamily 3 group C member 1)
- IL1B (interleukin 1 beta)
- PTAFR (platelet activating factor receptor)
- GFAP (glial fibrillary acidic protein)
- NOX4 (NADPH oxidase 4)
- CLCN2 (chloride voltage-gated channel 2)

Set: abnormal blood-brain barrier function
anomaly in the function of the group of barriers and transport systems in the brain capillary endothelium that controls the entrance of substances into the brain extracellular space from the blood (Mammalian Phenotype Ontology, MP_0005167)
Link: http://www.informatics.jax.org/searches/Phat.cgi?id=MP:0005167
